Organism: Drosophila melanogaster
Source: Alliance of Genome Resources disease annotations
Evidence codes: IEA electronic annotation

Associated genes (1):
- MAPk-Ak2 (MAP kinase activated protein-kinase-2): implicated via orthology, IEA based on MAPKAPK3 (Hsa)

Disease: patterned macular dystrophy 3
A patterned macular dystrophy characterized by a 'dry desert land' pattern of the fundus, involving the posterior pole initially and progressing from the temporal fovea to the periphery of the retina developing in the fourth or fifth decade of life that has material basis in heterozygous mutation in the MAPKAPK3 gene on chromosome 3p21.
Identifier: DOID:0060865
Synonyms: MAPKAPK3-RELATED CONDITION; MARTINIQUE CRINKLED RETINAL PIGMENT EPITHELIOPATHY; MDPT3
Parent terms: is a patterned macular dystrophy
